Organism: Mus musculus
Source: MSigDB 2026.2.Mm, GO molecular function

Members (153):
Atad2b, Atrx, Baz2a, Brd1, Brd2, Brd3, Brd4, Brd7, Brd9, Brdt, Brpf1, Brpf3, Cbx1, Cbx2, Cbx3, Cbx4, Cbx5, Cbx7, Cbx8, Ccdc38, Cdyl, Cdyl2, Chd1, Chd1l, Chd5,
Chd8, Cxxc1, Dnajc2, Dnmt1, Dnttip1, Dpf2, Dppa3, Ep300, Epc1, Ercc6, Fgf2, Firre, Fmr1, Glyr1, Gm20815, Gm20821, Gm20825, Gm20830, Gm20834, Gm20873, Gm20914, Gm20918, Gm21118, Gm21310, Gm21719,
Gm21812, Gm21854, Gm28171, H1f2, H2ax, Hdgfl2, Hells, Hltf, Hm629797, Htatsf1, Il6, Ing1, Ing2, Ing3, Ing4, Ing5, Jade1, Jade2, Jade3, Jarid2, Kdm4a, Klf12, Kmt2e, L3mbtl1, L3mbtl2,
Lbr, Lrwd1, Mbd1, Mbd2, Mbd3, Mbd3l1, Mbtd1, Mdc1, Mecp2, Mllt10, Mllt3, Morc3, Morc4, Mphosph8, Msh6, Msl3, Msl3l2, Mtf2, Nbn, Ncapg2, Ncoa6, Phf1, Phf13, Phf14, Phf19,
Phf2, Phf8, Phip, Pih1d1, Pou5f1, Prdm16, Pwp1, Pwwp2a, Pygo1, Rad17, Rag2, Rhno1, Rnf169, Rpa1, Setdb1, Sgf29, Spin1, Spin2c, Spin2d, Spin2e, Spin2f, Spin2g, Spin4, Ssty1, Stk38,
Suv39h1, Suv39h2, Suz12, Taf1, Taf3, Taf7, Tdrd3, Thap7, Tnf, Tnrc18, Tonsl, Topbp1, Trim24, Trim28, Trp53bp1, Ttll12, Uhrf1, Uimc1, Usp15, Uvssa, Wdr5, Yeats2, Yeats4, Zcwpw1, Zcwpw2,
Zfp618, Zmynd11, Zmynd8

Gene list: GOMF_CHROMATIN_PROTEIN_ADAPTOR_ACTIVITY
chromatin-protein adaptor activity
Exact source: GO:0140463
